Organism: Bos taurus
Source: Gene Ontology annotations
Aspect: biological process
Evidence codes: IEA electronic annotation; ISS sequence or structural similarity

Genes annotated directly (4):
- MBOAT7 (membrane bound O-acyltransferase domain containing 7): involved in, ISS
- LPCAT3 (lysophosphatidylcholine acyltransferase 3): involved in, IEA; ISS
- NR1H2 (nuclear receptor subfamily 1 group H member 2): involved in, ISS
- NR1H3 (nuclear receptor subfamily 1 group H member 3): involved in, ISS; IEA

Genes annotated directly: involved in, IEA (4):
- LPCAT2 (lysophosphatidylcholine acyltransferase 2)
- LPCAT4 (lysophosphatidylcholine acyltransferase 4)
- MBOAT2 (membrane bound O-acyltransferase domain containing 2)
- PLA2G2F (phospholipase A2 group IIF)

GO term: phosphatidylcholine acyl-chain remodeling
Remodeling the acyl chains of phosphatidylcholine, through sequential deacylation and re-acylation reactions, to generate phosphatidylcholine containing different types of fatty acid acyl chains.
Identifier: GO:0036151
Synonyms: phosphatidylcholine acyl-chain remodelling
Parent terms: is a phosphatidylcholine metabolic process
